Curated Gene Ontology annotations of one organism
Evidence codes: ISS sequence or structural similarity

ATP binding (molecular function, GO:0005524)
- rad51 (DNA repair protein RAD51 homolog): enables, ISS

ATP-dependent activity, acting on DNA (molecular function, GO:0008094)
- rad51: enables, ISS

DNA strand exchange activity (molecular function, GO:0000150)
- rad51: enables, ISS

double-stranded DNA binding (molecular function, GO:0003690)
- rad51: enables, ISS

single-stranded DNA binding (molecular function, GO:0003697)
- rad51: enables, ISS

Organism: Pneumocystis murina
